# mononuclear phagocyte

Organism: Homo sapiens
Source: Harmonizome dataset TISSUES Curated Tissue Protein Expression Evidence Scores
Set type: tissue
Association: protein-tissue associations by integrating evidence from manual literature curation
Measurement: association by literature curation

Any cell of the monocyte-macrophage lineage, including macrophages, monocytes, and their precursors in the monocytic series. (BRENDA Tissue and Enzyme Source Ontology, BTO_0001433)

Genes (118):
- ABCA10 (ATP binding cassette subfamily A member 10)
- ABCA6 (ATP binding cassette subfamily A member 6)
- ABCA7 (ATP binding cassette subfamily A member 7)
- ABCA9 (ATP binding cassette subfamily A member 9)
- ACP5 (acid phosphatase 5, tartrate resistant)
- ADAM17 (ADAM metallopeptidase domain 17)
- ARIH1 (ariadne RBR E3 ubiquitin protein ligase 1)
- ATP10D (ATPase phospholipid transporting 10D (putative))
- ATP6V0D1 (ATPase H+ transporting V0 subunit d1)
- ATP6V1C1 (ATPase H+ transporting V1 subunit C1)
- ATP6V1E1 (ATPase H+ transporting V1 subunit E1)
- BANP (BTG3 associated nuclear protein)
- C1QA (complement C1q A chain)
- C1QC (complement C1q C chain)
- CCL17 (C-C motif chemokine ligand 17)
- CCL22 (C-C motif chemokine ligand 22)
- CCL23 (C-C motif chemokine ligand 23)
- CCL24 (C-C motif chemokine ligand 24)
- CCR1 (C-C motif chemokine receptor 1)
- CCR3 (C-C motif chemokine receptor 3)
- CCR5 (C-C motif chemokine receptor 5)
- CCRL2 (C-C motif chemokine receptor like 2)
- CD14 (CD14 molecule)
- CD27 (CD27 molecule)
- CD300E (CD300e molecule)
- CD300LD (CD300 molecule like family member d)
- CEACAM1 (CEA cell adhesion molecule 1)
- CES1 (carboxylesterase 1)
- CHIT1 (chitinase 1)
- CLEC10A (C-type lectin domain containing 10A)
- CLEC17A (C-type lectin domain containing 17A)
- CLEC4D (C-type lectin domain family 4 member D)
- CLIP1 (CAP-Gly domain containing linker protein 1)
- CMPK1 (cytidine/uridine monophosphate kinase 1)
- COXFA4L3 (cytochrome c oxidase associated subunit FA4L3)
- CTSG (cathepsin G)
- CTSK (cathepsin K)
- CTSS (cathepsin S)
- CXCL1 (C-X-C motif chemokine ligand 1)
- CXCL11 (C-X-C motif chemokine ligand 11)
- CXCL3 (C-X-C motif chemokine ligand 3)
- CXCL5 (C-X-C motif chemokine ligand 5)
- CXCL9 (C-X-C motif chemokine ligand 9)
- CXCR4 (C-X-C motif chemokine receptor 4)
- CYSLTR1 (cysteinyl leukotriene receptor 1)
- DCSTAMP (dendrocyte expressed seven transmembrane protein)
- DUSP7 (dual specificity phosphatase 7)
- EMILIN2 (elastin microfibril interfacer 2)
- FBP1 (fructose-bisphosphatase 1)
- FCAR (Fc alpha receptor)
- FPR2 (formyl peptide receptor 2)
- FUOM (fucose mutarotase)
- GPD1 (glycerol-3-phosphate dehydrogenase 1)
- GPR171 (G protein-coupled receptor 171)
- HBEGF (heparin binding EGF like growth factor)
- HCAR2 (hydroxycarboxylic acid receptor 2)
- HHEX (hematopoietically expressed homeobox)
- IFNAR2 (interferon alpha and beta receptor subunit 2)
- IL1B (interleukin 1 beta)
- IL36B (interleukin 36 beta)
- IRF8 (interferon regulatory factor 8)
- ITGB3 (integrin subunit beta 3)
- JOSD2 (Josephin domain containing 2)
- LILRA3 (leukocyte immunoglobulin like receptor A3)
- LILRA6 (leukocyte immunoglobulin like receptor A6)
- LILRB2 (leukocyte immunoglobulin like receptor B2)
- LILRB4 (leukocyte immunoglobulin like receptor B4)
- LITAF (lipopolysaccharide induced TNF factor)
- LTC4S (leukotriene C4 synthase)
- LY6E (lymphocyte antigen 6 family member E)
- LY86 (lymphocyte antigen 86)
- M1AP (meiosis 1 associated protein)
- MAP4K3 (mitogen-activated protein kinase kinase kinase kinase 3)
- MAP4K4 (mitogen-activated protein kinase kinase kinase kinase 4)
- MARK3 (microtubule affinity regulating kinase 3)
- MMP12 (matrix metallopeptidase 12)
- MT1H (metallothionein 1H)
- NEU1 (neuraminidase 1)
- NFKBIA (NFKB inhibitor alpha)
- NFKBIL1 (NFKB inhibitor like 1)
- NFKBIZ (NFKB inhibitor zeta)
- OAS3 (2'-5'-oligoadenylate synthetase 3)
- OASL (2'-5'-oligoadenylate synthetase like)
- OSCAR (osteoclast associated Ig-like receptor)
- PARG (poly(ADP-ribose) glycohydrolase)
- PDE4A (phosphodiesterase 4A)
- PIK3C2B (phosphatidylinositol-4-phosphate 3-kinase catalytic subunit type 2 beta)
- PPBP (pro-platelet basic protein)
- PRCC (proline rich mitotic checkpoint control factor)
- PTK2B (protein tyrosine kinase 2 beta)
- RC3H2 (ring finger and CCCH-type domains 2)
- RPL26 (ribosomal protein L26)
- RUNX1 (RUNX family transcription factor 1)
- RUNX1T1 (RUNX1 partner transcriptional co-repressor 1)
- RUVBL1 (RuvB like AAA ATPase 1)
- SCO2 (synthesis of cytochrome C oxidase 2)
- SERPINB2 (serpin family B member 2)
- SIGLEC1 (sialic acid binding Ig like lectin 1)
- SIGLEC14 (sialic acid binding Ig like lectin 14)
- SIRPA (signal regulatory protein alpha)
- SLAMF7 (SLAM family member 7)
- SLC66A1 (solute carrier family 66 member 1)
- SOAT1 (sterol O-acyltransferase 1)
- TCIRG1 (T cell immune regulator 1, ATPase H+ transporting V0 subunit a3)
- TFE3 (transcription factor binding to IGHM enhancer 3)
- TLR5 (toll like receptor 5)
- TM4SF19 (transmembrane 4 L six family member 19)
- TMEM176B (transmembrane protein 176B)
- TNFSF13B (TNF superfamily member 13b)
- TNIP3 (TNFAIP3 interacting protein 3)
- TOR2A (torsin family 2 member A)
- TREM1 (triggering receptor expressed on myeloid cells 1)
- TXN (thioredoxin)
- TYROBP (transmembrane immune signaling adaptor TYROBP)
- VMO1 (vitelline membrane outer layer 1 homolog)
- VSTM1 (V-set and transmembrane domain containing 1)
- ZNF688 (zinc finger protein 688)
- ZNF785 (zinc finger protein 785)
